# PAQR9-AS1

Organism: Homo sapiens
Source: Enrichr library lncHUB lncRNA Co-Expression
Set type: genes whose expression correlates most with the named gene across public RNA-seq samples
Resource: https://amp.pharm.mssm.edu/lnchub/

Genes (100):
- ABCC6 (ATP binding cassette subfamily C member 6)
- OTC (ornithine transcarbamylase)
- SLC22A9 (solute carrier family 22 member 9)
- AGXT (alanine--glyoxylate aminotransferase)
- F12 (coagulation factor XII)
- MASP2 (MBL associated serine protease 2)
- ITIH3 (inter-alpha-trypsin inhibitor heavy chain 3)
- AMDHD1 (amidohydrolase domain containing 1)
- PON1 (paraoxonase 1)
- ABCG8 (ATP binding cassette subfamily G member 8)
- MST1 (macrophage stimulating 1)
- MAT1A (methionine adenosyltransferase 1A)
- AGMO (alkylglycerol monooxygenase)
- SLC38A3 (solute carrier family 38 member 3)
- SLC27A5 (solute carrier family 27 member 5)
- SMLR1 (small leucine rich protein 1)
- ARG1 (arginase 1)
- UPB1 (beta-ureidopropionase 1)
- PCYT2 (phosphate cytidylyltransferase 2, ethanolamine)
- APOC1 (apolipoprotein C1)
- HJV (hemojuvelin BMP co-receptor)
- CHST13 (carbohydrate sulfotransferase 13)
- APOM (apolipoprotein M)
- NR1I3 (nuclear receptor subfamily 1 group I member 3)
- GC (GC vitamin D binding protein)
- VTN (vitronectin)
- APOC2 (apolipoprotein C2)
- PLG (plasminogen)
- APOB (apolipoprotein B)
- CFHR2 (complement factor H related 2)
- ITIH1 (inter-alpha-trypsin inhibitor heavy chain 1)
- F13B (coagulation factor XIII B chain)
- APOA2 (apolipoprotein A2)
- SLC2A2 (solute carrier family 2 member 2)
- PLA2G12B (phospholipase A2 group XIIB)
- ANG (angiogenin)
- GCKR (glucokinase regulator)
- SERPIND1 (serpin family D member 1)
- G6PC1 (glucose-6-phosphatase catalytic subunit 1)
- AKR1C4 (aldo-keto reductase family 1 member C4)
- AMBP (alpha-1-microglobulin/bikunin precursor)
- GALK1 (galactokinase 1)
- HAO1 (hydroxyacid oxidase 1)
- A1BG (alpha-1-B glycoprotein)
- KLKB1 (kallikrein B1)
- A1CF (APOBEC1 complementation factor)
- CPN2 (carboxypeptidase N subunit 2)
- GAMT (guanidinoacetate N-methyltransferase)
- APOC3 (apolipoprotein C3)
- HPX (hemopexin)
- PLGLB1 (plasminogen like B1)
- MTHFS (methenyltetrahydrofolate synthetase)
- THPO (thrombopoietin)
- SERPINF2 (serpin family F member 2)
- C4BPB (complement component 4 binding protein beta)
- FTCD (formimidoyltransferase cyclodeaminase)
- ALB (albumin)
- APOH (apolipoprotein H)
- ASGR2 (asialoglycoprotein receptor 2)
- ASGR1 (asialoglycoprotein receptor 1)
- TFR2 (transferrin receptor 2)
- CCL16 (C-C motif chemokine ligand 16)
- SARDH (sarcosine dehydrogenase)
- GLYCTK (glycerate kinase)
- AHSG (alpha 2-HS glycoprotein)
- ITIH4 (inter-alpha-trypsin inhibitor heavy chain 4)
- SLCO1B1 (solute carrier organic anion transporter family member 1B1)
- PAQR9 (progestin and adipoQ receptor family member 9)
- F2 (coagulation factor II, thrombin)
- CFHR1 (complement factor H related 1)
- PIPOX (pipecolic acid and sarcosine oxidase)
- F11 (coagulation factor XI)
- KNG1 (kininogen 1)
- AADAC (arylacetamide deacetylase)
- ADH1A (alcohol dehydrogenase 1A (class I), alpha polypeptide)
- C5 (complement C5)
- SERPINA10 (serpin family A member 10)
- ITIH2 (inter-alpha-trypsin inhibitor heavy chain 2)
- SERPINC1 (serpin family C member 1)
- SLC38A4 (solute carrier family 38 member 4)
- CPB2 (carboxypeptidase B2)
- PECR (peroxisomal trans-2-enoyl-CoA reductase)
- GOLT1A (golgi transport 1A)
- APOC4-APOC2 (APOC4-APOC2 readthrough (NMD candidate))
- TF (transferrin)
- SLC22A25 (solute carrier family 22 member 25)
- HRG (histidine rich glycoprotein)
- INHBC (inhibin subunit beta C)
- F7 (coagulation factor VII)
- ANGPTL3 (angiopoietin like 3)
- PXMP2 (peroxisomal membrane protein 2)
- PROC (protein C, inactivator of coagulation factors Va and VIIIa)
- RBP4 (retinol binding protein 4)
- ABCG5 (ATP binding cassette subfamily G member 5)
- MLXIPL (MLX interacting protein like)
- CPN1 (carboxypeptidase N subunit 1)
- SLC30A10 (solute carrier family 30 member 10)
- C8B (complement C8 beta chain)
- SERPINA4 (serpin family A member 4)
- APOA1 (apolipoprotein A1)
